Organism: Mus musculus
Source: Mouse Genome Informatics, Mammalian Phenotype annotations of single-gene genotypes

Genes whose perturbation gives this phenotype (12):
- Alk (anaplastic lymphoma kinase): Alk<tm1.1Rhp>/Alk<tm1.1Rhp> PMID:25955180
- Cacna1b (calcium channel, voltage-dependent, N type, alpha 1B subunit): Cacna1b<tm1Hssh>/Cacna1b<tm1Hssh> PMID:19004821
- Cpe (carboxypeptidase E): Cpe<fat>/Cpe<fat> PMID:12270926; Cpe<tm1Yplo>/Cpe<tm1Yplo> PMID:15358678
- Ebf2 (early B cell factor 2): Ebf2<tm1Ggc>/Ebf2<tm1Ggc> PMID:12466206
- Fgf21 (fibroblast growth factor 21): Fgf21<tm1Emf>/Fgf21<tm1Emf> PMID:19819944
- Grn (granulin): Grn<tm1.1Aidi>/Grn<tm1.1Aidi> PMID:30271659
- Gsx1 (GS homeobox 1): Gsx1<tm1Ssp>/Gsx1<tm1Ssp> PMID:8631293
- Hmx2 (H6 homeobox 2): Hmx3/Hmx2<tm3Tlu>/Hmx3/Hmx2<tm3Tlu> PMID:15363417
- Hmx3 (H6 homeobox 3): Hmx3/Hmx2<tm3Tlu>/Hmx3/Hmx2<tm3Tlu> PMID:15363417
- Magel2 (MAGE family member L2): Magel2<tm1.1Mus>/Magel2<+> PMID:20876615
- Nos1 (nitric oxide synthase 1, neuronal): Nos1<tm2Plh>/Nos1<tm2Plh> PMID:12072412
- Stx1a (syntaxin 1A (brain)): Stx1a<tm1Tfuj>/Stx1a<tm1Tfuj> PMID:20576034

Phenotype: abnormal hypothalamus secretion
altered ability of the hypothalamus to produce or release biologically active substances
Identifier: MP:0001752
Parent terms: is a abnormal hypothalamus physiology
